Organism: Homo sapiens
Source: CellMarker 2.0
Tissue: Liver
Condition: Hepatocellular Carcinoma

Marker genes (5):
- CD69 (CD69 molecule): review (PMID 35304295)
- CD8A (CD8 subunit alpha): review (PMID 35304295)
- CD8B (CD8 subunit beta): review (PMID 35304295)
- HLA-DQA2 (major histocompatibility complex, class II, DQ alpha 2): review (PMID 35304295)
- XCL2 (X-C motif chemokine ligand 2): review (PMID 35304295)

Cell type: Memory double-positive T cell, Liver, Hepatocellular Carcinoma
Papers: Understanding initiation and progression of hepatocellular carcinoma through single cell sequencing. Biochimica et biophysica acta. Reviews on cancer 2022 (PMID 35304295)
